GO term: gonadotropin-releasing hormone receptor binding
Species: Rattus norvegicus
Database: Gene Ontology annotations
Description: Binding to a receptor for gonadotropin-releasing hormone (GnRH), a peptide hormone that is synthesized and released by the hypothalamus and is responsible for the release of follicle-stimulating hormone (FSH) and luteinizing hormone (LH) from the anterior pituitary.
Identifier: GO:0031530
Synonyms: GnRH receptor binding; gonadotrophin-releasing hormone receptor binding
Parent terms: is a peptide hormone receptor binding
Aspect: molecular function
Evidence codes: IBA biological aspect of ancestor

Genes annotated directly (1):
- Gnrh1 (gonadotropin releasing hormone 1): enables, IBA
